Organism: Homo sapiens
Source: Harmonizome
Statements describing functions of genes distilled from biomedical publications

ENAH, FAT1 (enah; enabled homolog (Drosophila).  (NCBI Entrez Gene Database, 55740))
CHRNA2, CHRNA4, CHRNA6, CHRNB3 (chrna6)
CCL2, QPCT (qpct; glutaminyl-peptide cyclotransferase. This gene encodes human pituitary glutaminyl cyclase, which is responsible for the presence of pyroglutamyl residues in many neuroendocrine peptides. The amino acid sequence of this enzyme is 86% identical to that of bovine glutaminyl cyclase. [provided by RefSeq, Jul 2008] (NCBI Entrez Gene Database, 25797))
DCT, OTX2 (rpespecific)
CEP290, KIAA0586 (talpid3)
GJB3, GJB4 (gjb4; gap junction protein, beta 4, 30.3kDa. This gene encodes a transmembrane connexin protein that is a component of gap junctions. Mutations in this gene have been associated with erythrokeratodermia variabilis, progressive symmetric erythrokeratoderma and hearing impairment. [provided by RefSeq, Dec 2009] (NCBI Entrez Gene Database, 127534))
FOXP3, TJP1 (tjp1; tight junction protein 1. This gene encodes a protein located on a cytoplasmic membrane surface of intercellular tight junctions. The encoded protein may be involved in signal transduction at cell-cell junctions. Alternative splicing of this gene results in multiple transcript variants. [provided by RefSeq, Jul 2014] (NCBI Entrez Gene Database, 7082))
APEX1, ERCC2, OGG1, XRCC1, XRCC3 (xpd751)
HIF1AN, PPP1R12A, TRPV2 (ard)
IL1A, SOD1, VSX1, VSX2 (vsx1)
ITGB1, TRPM8 (nada)
CYP1B1, NAT2 (cyp1b13)
RPAP2, RPRD1A, RPRD1B (rpap2; RNA polymerase II associated protein 2.  (NCBI Entrez Gene Database, 79871))
CFTR, HOOK2, PCM1 (hook2; hook microtubule-tethering protein 2. Hook proteins are cytosolic coiled-coil proteins that contain conserved N-terminal domains, which attach to microtubules, and more divergent C-terminal domains, which mediate binding to organelles. The Drosophila Hook protein is a component of the endocytic compartment.[supplied by OMIM, Apr 2004] (NCBI Entrez Gene Database, 29911))
FTSJ1, PORCN, SLC38A5, WAS (xp1123)
CD247, ELAVL1, MAPK14 (adenosineuridinerich)
MIR211, TGFBR2 (antihead)
CCNB1, CDK1, FOXK2, JUN (foxk2; forkhead box K2. The protein encoded by this gene contains a fork head DNA binding domain. This protein can bind to the purine-rich motifs of the HIV long terminal repeat (LTR), and to the similar purine-rich motif in the interleukin 2 (IL2) promoter. It may be involved in the regulation of viral and cellular promoter elements. [provided by RefSeq, Jul 2008] (NCBI Entrez Gene Database, 3607))
A4GALT, ADCYAP1R1, HES1, IGF2, JAG1, PTEN (hct8)
BMP2, PTH1R, PTHLH (periosteum; The dense fibrous membrane covering the surface of bones except at the joints and serving as an attachment for muscles and tendons. (BRENDA Tissue and Enzyme Source Ontology, BTO_0001022))
CERK, CERKL, TXN2 (cerkl)
TREH, YWHAQ (trehalase)
PAX8, PPARG (pax8ppargamma1)
BMP2, KITLG (steel)
PIEZO1, TFF1 (tff1mediated)
GZMM, SERPINB4 (serpinb4; serpin peptidase inhibitor, clade B (ovalbumin), member 4.  (NCBI Entrez Gene Database, 6318))
EP300, KDM1A (tower)
MIR708, NHLRC1, NNAT (neuronatin)
GNB1, GNG2 (gbetas)
ERCC1, XPA (xpabinding)

Collection: GeneRIF Biological Term Annotations
